Organism: Nakaseomyces glabratus CBS 138
Source: Gene Ontology annotations
Aspect: cellular component
Evidence codes: IEA electronic annotation

Genes annotated directly (1):
- KAR3 (Kar3p): located in, IEA

GO term: polar microtubule
Any of the spindle microtubules that come from each pole and overlap at the spindle midzone. This interdigitating structure consisting of antiparallel microtubules is responsible for pushing the poles of the spindle apart.
Identifier: GO:0005827
Synonyms: pole-to-pole microtubule
Parent terms: is a spindle microtubule; part of spindle pole
Child terms with annotated genes: mitotic spindle polar microtubule (1)
